Atomoxetine hydrochloride
Homo sapiens, DSigDB

Evidence: PubChem bioassay activity

Targets (2):
- DRD3 (dopamine receptor D3)
- TDP1 (tyrosyl-DNA phosphodiesterase 1): Potency 23.715 uM
